Organism: Homo sapiens
Source: ChEA3 tissue library, prostate
Content: genes co-expressed with the factor in samples of this tissue

Co-expressed genes (300):
CALML6 CIROZ FAM167B TNNI3K HES5 ST6GALNAC3 UBL4B AKR7A3 RHCE FAAHP1 GIPC2 EXTL1 ANO7L1 RP4-635E18.9 SMIM1 RP5-1052I5.2 DISP3 DIRAS3 PERM1 TFAP2E TAFA3 BEND5 C1QTNF12 IL23R RSPO1
TMIGD3 MMEL1 TNFRSF4 SPAG17 TAL1 CCDC17 GPX7 CPLANE2 FAM110D KIF17 PLPPR4 CCDC163 GFI1 HCRTR1 SYT6 TEKT2 BMP8A EVA1B CFAP276 DYNLT4 OXCT2 FTH1P1 AKR7L RAB42 ZNF691
PLA2G5 ARMH1 GPR3 CORT GABRD DMBX1 SPATA1 FNDC5 SVBP TEX38 BCL2L15 ZMYND12 GPR61 GJA4 RBP7 FAM43B PPM1J ATXN7L2 RP11-490K7.4 TLCD4-RWDD3 ZNF683 MMP23B SLC45A1 BEST4 CHD5
PRDM16 ADORA3 COL24A1 MDS2 RP4-740C4.5 ZNF684 SLC25A34 CYP4Z1 ST3GAL3 CFAP57 NPPA CCDC24 RP11-58A11.2 ZFP69 SLC30A2 KANK4 BMP8B FOXO6 IAPP SCNN1D KCNA3 GPATCH3 RPS15AP10 FAM229A LURAP1
SLC66A1 CFAP144 MTMR9LP WNT4 ANKRD13C-DT CTRC FCN3 CD101 ELOCP19 SYPL2 KCNA2 TMEM240 C1orf50 MCOLN2 ZSCAN20 CLCNKA SLC2A7 RP11-570L14.1 TNFRSF18 ZBTB48 MIIP TSSK3 S1PR1 EFCAB7 LDLRAD2
CD164L2 GRIK3 OSCP1 PARS2 ZFP69B RP11-767N6.2 SLC1A7 DIO1 MKNK1 CZIB RP5-1056L3.3 EPHX4 C1orf159 MUTYH ANKRD65 AMIGO1 DCDC2B UBE2FP3 EPHA8 AUNIP RP11-486B10.4 PPIEL OLFML3 UBXN10 AP4B1
ZSWIM5 GLIS1 KTI12 CSMD2 PTPN22 FPGT-TNNI3K ZBTB17 IL22RA1 PLEKHN1 CFL1P6 C1QA CENPS-CORT HPCA AGMAT EXO5 HTR1D DDX11L9 ZNF593 IL12RB2 AK5 RP5-864K19.6 RHBG TMEM61 ATG4C TAS1R3
RP11-345P4.6 AC008759.1 TTLL10 TOE1 BDKRB1 MASP2 TP73 C1orf216 SLC24A2 IGSF21 CYB561D1 TRIM62 ABCA4 CASS4 TNFRSF8 AMPD1 SLC35E2A GJA9 SLC5A9 TRIM45 FHL3 THAP3 SLC6A17 PAFAH2 C1QC
TEX46 CNKSR1 RHBDL2 DFFB CASP9 ZNF215 DRAM2 RP11-244H3.4 LCK TIE1 ADGRB2 MED18 RP11-231P20.2 HMGCL MORN1 SHISAL2A IQCC PITHD1 TNFRSF14 NECAP2 CCDC28B MECR AZIN2 RWDD3 CD58
PLA2G2D TSLIG1 TRIT1 ST7L PIGV TMEM39B LSM10 MYCL ZYG11A AMY2B SNIP1 PANK4 WRAP73 CC2D1B HPDL RNF220 ZMYM6 HES4 TMEM234 MST1P2 CD2 KCNQ4 HAO2 FBXO44 CHCHD2P6
ADPRS C1orf162 CCDC170 WDR47 XKR8 KDF1 SMIM12 SYDE2 C1orf52 AC090154.1 OVGP1 TRNAU1AP ERICH3 RP11-465B22.3 PPIH HSPE1P8 SPOCD1 IFT25 SLC16A4 TMEM53 TRMT13 DNAI4 CFAP299 ALPL MOB3C
SLC22A15 NCMAP ADGRL4 TMEM35B CAMTA1 DNASE2B C1orf174 RER1 AP003068.18 KYAT3 FRRS1 RPL11 CIMAP3 GMEB1 YIPF1 PDIK1L DYNLT5 NKAIN1 CA6 FAM169BP FPGT HENMT1 E2F2 MATN1 MTFR1L

Transcription factor: TBX15 (T-box transcription factor 15)
